KLK2 (Homo sapiens): relations recorded in curated interaction databases

KLK2 interacts with A2M (HPRD) [PMID 9428387]; ADAMTS1 (BioGRID) [PMID 26186194]; APLP2 (IntAct/BioGRID) [PMID 26186194, 28514442, 33961781]; APP (BioGRID) [PMID 21832049]; AR (BIND/HPRD) [PMID 15542435]; ARSK (BioGRID) [PMID 33961781]; B4GALT3 (BioGRID) [PMID 33961781]; BMP1 (BioGRID) [PMID 33961781]; CALR (BioGRID) [PMID 12047747]; CERCAM (BioGRID) [PMID 33961781]; CHID1 (BioGRID) [PMID 33961781]; ERGIC1 (BioGRID) [PMID 33961781]; EXT2 (BioGRID) [PMID 33961781]; FGFR4 (BioGRID) [PMID 33961781]; GALNT18 (BioGRID) [PMID 33961781]; GLG1 (IntAct/BioGRID) [PMID 26186194, 28514442]; HLA-A (BioGRID) [PMID 12047747]; HLA-B (BioGRID) [PMID 12047747]; IGFBP2 (HPRD) [PMID 11358513]; IL17RA (BioGRID) [PMID 33961781]; JAG2 (BioGRID) [PMID 33961781]; LRP6 (BioGRID) [PMID 33961781]; MAN2A2 (BioGRID) [PMID 33961781]; MAN2B2 (BioGRID) [PMID 33961781]; MANBA (BioGRID) [PMID 33961781].
KLK2 interacts with PCSK6 (BioGRID) [PMID 33961781]; PCSK9 (BioGRID) [PMID 33961781]; PDIA3 (BioGRID) [PMID 12047747]; PGAM2 (BioGRID) [PMID 33961781]; PIGT (BioGRID) [PMID 33961781]; POLR2A (BIND/HPRD) [PMID 15542435]; RNF2 (BioGRID) [PMID 24457600]; ROR2 (BioGRID) [PMID 33961781]; SEMG1 (HPRD) [PMID 10411640]; SEMG2 (HPRD) [PMID 10411640]; SERPINA3 (BioGRID/HPRD) [PMID 9428387]; SERPINA4 (HPRD) [PMID 10991942]; SERPINA5 (BioGRID/HPRD) [PMID 9016396, 9368023]; SERPINB6 (BioGRID/HPRD) [PMID 10463585, 11745444, 26186194]; SERPINC1 (HPRD) [PMID 9428387]; SERPINE1 (HPRD) [PMID 10209959]; SERPINE2 (IntAct/BioGRID) [PMID 26186194, 28514442, 33961781]; SERPINF2 (BioGRID/HPRD) [PMID 9428387]; SLCO1A2 (BioGRID) [PMID 33961781]; SUMF1 (BioGRID) [PMID 33961781]; SUZ12 (BioGRID) [PMID 24457600].